PD092524
Homo sapiens, Probes & Drugs

Targets (5):
- CHRNB2 (cholinergic receptor nicotinic beta 2 subunit): biochemical pActivity 10.57; cellular pActivity 6.59
- CHRNA3 (cholinergic receptor nicotinic alpha 3 subunit): cellular pActivity 7.59
- CHRNA2 (cholinergic receptor nicotinic alpha 2 subunit): cellular pActivity 8.92
- CHRNB4 (cholinergic receptor nicotinic beta 4 subunit): cellular pActivity 7.97
- CHRNA4 (cholinergic receptor nicotinic alpha 4 subunit): biochemical pActivity 10.57; cellular pActivity 6.59
